PFE-PKIS 39
Homo sapiens, Probes & Drugs

Targets (14):
- CHRM2 (cholinergic receptor muscarinic 2): biochemical pActivity 5.16
- MET (MET proto-oncogene, receptor tyrosine kinase): inhibitor; biochemical pActivity 7.99; cellular pActivity 7.85
- PDE10A (phosphodiesterase 10A): biochemical pActivity 7.07
- PDE11A (phosphodiesterase 11A): biochemical pActivity 5.52
- PDE1A (phosphodiesterase 1A): biochemical pActivity 6.24
- PDE1C (phosphodiesterase 1C): biochemical pActivity 5.85
- PDE2A (phosphodiesterase 2A): biochemical pActivity 5.34
- PDE3A (phosphodiesterase 3A): biochemical pActivity 5.45
- PDE3B (phosphodiesterase 3B): biochemical pActivity 6.82
- PDE4A (phosphodiesterase 4A): biochemical pActivity 5.43
- PDE4B (phosphodiesterase 4B): biochemical pActivity 5.43
- PDE4C (phosphodiesterase 4C): biochemical pActivity 5.17
- PDE4D (phosphodiesterase 4D): biochemical pActivity 5.02
- PDE5A (phosphodiesterase 5A): biochemical pActivity 5.31
